# heparan sulfate proteoglycan metabolic process

Organism: Homo sapiens
Source: Harmonizome dataset GO Biological Process Annotations 2015
Set type: biological process

The chemical reactions and pathways involving any proteoglycan containing heparan sulfate, any member of a group of glycosaminoglycans that have repeat units consisting of alternating alpha-(1->4)-linked hexuronic acid and glucosamine residues, the former being a mixture of sulfated and nonsulfated D-glucuronic and L-iduronic acids, and the latter being either sulfated or acetylated on its amino group as well as sulfated on one of its hydroxyl groups. (Gene Ontology, GO_0030201)

Genes (25):
EXTL2, NDST4, EXT2, HS3ST4, B3GALT6, HS6ST3, HS6ST1, NDST1, GPC1, EXTL3, EXT1, GLCE, HS3ST5, XYLT1, HS3ST3B1, B3GAT3, HS6ST2, NDST3, SULF1, SULF2, EXTL1, XYLT2, NDST2, DSE, HPSE

Link: http://amigo.geneontology.org/amigo/term/GO:0030201
